# MTA1

Organism: Homo sapiens
Source: Enrichr library Enrichr Submissions TF-Gene Coocurrence
Set type: genes that most often occur with a transcription factor in gene lists submitted by users
Resource: http://amp.pharm.mssm.edu/Enrichr

Genes (299):
TRAF3, H2AX, GNAI2, CDK4, ZC3H4, SYNE2, LRIG1, ATXN2L, CCND1, RNPS1, DBN1, HSPA4, CTTN, PRKCD, SRRM1, ACLY, PTPN1, MRPS7, CDKN1A, KHSRP, TXNRD1, TRIM28, HOOK2, PDLIM1, NUCLEOLIN,
NOP56, HMGA1, CTBP1, MSH6, EIF4G1, TCF3, KDM5B, PLK1, MBD3, ACTN1, AKT1, AGRN, HSP90AA1, DNMT3A, BCLAF1, TJP1, JUP, VARS1, SMARCC1, PKM, SSRP1, DDR1, YBX3, LMNA, POLR1G,
CRIP2, SET, FASN, SPEN, PKN1, CKB, HHAT, PABPC1, CSRP1, CD44, IRF2BP2, NFIX, SLC3A2, RUVBL2, POLR1B, ZMIZ1, G3BP1, SRSF1, RCC2, NAP1L1, NRIP1, ETS1, GPI, HNRNPM, NCOR2,
SLC7A5, PITRM1, ZMYM2, FSCN1, ACTN4, MATR3, HNRNPA2B1, ARHGEF2, PRRC2A, HSP90AB1, ALDOA, MYBBP1A, HSPA8, GTF2I, SFPQ, ILF3, HNRNPD, TUBB, FAT1, EPRS1, PTPRF, PRMT1, PDGFA, DHX15, CTNND1,
SCARB1, HNRNPL, NFKBIA, YWHAZ, EIF5, ACTG1, AKAP8L, TP53, RACK1, TSC22D3, STMN1, EGFR, CARM1, WIZ, PTMA, CELSR1, GNAS, SRSF2, MYBL2, SORBS3, NUP62, LARP1, ZFP36, NFIC, RPS5,
STAT3, KPNB1, RRS1, TCERG1, FANCA, YBX1, ZYX, CDC20, MCM6, SPTAN1, SRC, DNPEP, ACTB, SMARCA4, TOP2A, AGO2, MAP4K4, NDRG1, CTNNB1, EIF4EBP1, AARS1, HSPB1, IQGAP1, HSPA5, SHC1,
PHGDH, FOXK1, EWSR1, BAG6, PTK2, PACS2, CDK2, PFKL, NONO, HOOK1, MYC, AKAP8, STUB1, APOE, MAZ, SMC4, CIC, SCRIB, EIF3B, CXCR4, PLEC, PCK2, FKBP4, SRRT, DDIT4,
MYH9, NCOA3, CAD, HDAC1, SERBP1, KDM1A, HDGF, FYN, APP, PHB2, SIN3A, VDAC1, KMT2B, DNMT1, DDR2, FOS, CHERP, VIM, MIF, EZH2, HDAC2, HNRNPA1, FLNA, MPRIP, FHL2,
JUN, STAT1, VEGFA, SNRNP70, NR3C1, CHD4, SQSTM1, AHNAK, HCFC1, SRRM2, MTHFD2, POLR2A, NIPSNAP1, TFDP1, MLF2, RPLP0, PDPK1, MCM2, GADD45A, CEBPB, ZFP36L1, CSNK1E, HNRNPK, DDX5, EGR1,
TPM1, NUMA1, GAPDH, TRRAP, MKNK2, BZW2, LMNB1, CTDSP2, TCOF1, CLSTN1, RRP1B, FLNB, EEF2, PRNP, MDC1, ARID1A, GRN, MCM3, DMTF1, DDOST, PRKCSH, U2AF2, IGF1R, SLC2A1, GATAD2A,
CHD3, EIF4B, HSPD1, ATP2A2, BHLHE40, PLXNB2, CIRBP, NT5DC2, PXDN, UBTF, CCDC86, ZMYND8, ACIN1, AURKB, VAT1, ITM2C, SMAD3, STK10, MACF1, CSNK1A1, HNRNPC, PTBP1, MTA2, ENO1, MRPS12,
EEF1D, PARP1, MAT2A, JUND, TMPO, HNRNPU, HNRNPH1, SOAT2, MRTFA, SRCAP, FOXO3, EHMT2, DPYSL2, SF1, SMARCC2, NOTCH1, SRSF6, FGFR1, MVP, MCM7, USP7, NPM1, ABL1, HIF1A
